Organism: Oryza sativa
Source: Plant Cell Marker DataBase (part 2 of 3)
Tissue: native plant cell

Markers, scrna-seq evidence, continued:
LOC_Os02g13130, LOC_Os04g37690, LOC_Os03g50580, LOC_Os06g06900, LOC_Os07g16950, LOC_Os05g37190, LOC_Os07g34610, LOC_Os01g54700, LOC_Os07g48640, LOC_Os06g13190, LOC_Os03g63950, LOC_Os08g40140, LOC_Os01g59900, LOC_Os02g15560, LOC_Os03g07380, LOC_Os03g57760, LOC_Os10g41440, LOC_Os10g05980, LOC_Os09g30486, LOC_Os06g07760, LOC_Os03g21664, LOC_Os04g38310, LOC_Os01g22370, LOC_Os05g28190, LOC_Os04g35090,
LOC_Os04g55260, LOC_Os04g50060, LOC_Os03g03390, LOC_Os04g54564, LOC_Os05g31970, LOC_Os07g35300, LOC_Os01g02139, LOC_Os07g31720, LOC_Os06g49760, LOC_Os11g29870, LOC_Os05g08900, LOC_Os03g36960, LOC_Os01g65690, LOC_Os04g46480, LOC_Os12g44380, LOC_Os01g42190, LOC_Os01g54620, LOC_Os06g09390, LOC_Os01g55270, LOC_Os10g22520, LOC_Os05g43650, LOC_Os08g41810, LOC_Os07g48500, LOC_Os01g09120, LOC_Os01g56880,
LOC_Os11g29340, LOC_Os02g53040, LOC_Os11g04210, LOC_Os01g62130, LOC_Os11g05860, LOC_Os05g30530, LOC_Os01g12464, LOC_Os07g42890, LOC_Os08g04250, LOC_Os12g13890, LOC_Os01g55799, LOC_Os02g10200, LOC_Os02g05930, LOC_Os06g06360, LOC_Os01g47570, LOC_Os12g05110, LOC_Os01g10250, LOC_Os01g48370, LOC_Os12g08280, LOC_Os10g40360, LOC_Os12g29550, LOC_Os01g16030, LOC_Os05g36290, LOC_Os06g07780, LOC_Os02g41580,
LOC_Os08g02080, LOC_Os01g01307, LOC_Os01g04620, LOC_Os11g37960, LOC_Os12g21710, LOC_Os04g56640, LOC_Os01g58530, LOC_Os03g03360, LOC_Os01g69110, LOC_Os03g43430, LOC_Os05g45410, LOC_Os07g31190, LOC_Os03g21940, LOC_Os03g50870, LOC_Os03g13810, LOC_Os08g32130, LOC_Os11g24450, LOC_Os01g65520, LOC_Os08g16559, LOC_Os05g33100, LOC_Os02g09770, LOC_Os05g31770, LOC_Os12g02570, LOC_Os01g51800, LOC_Os09g39180,
LOC_Os01g51890, LOC_Os12g03960, LOC_Os08g40150, LOC_Os06g23440, LOC_Os02g35640, LOC_Os01g24690, LOC_Os05g04410, LOC_Os08g44590, LOC_Os04g34370, LOC_Os10g40030, LOC_Os12g28590, LOC_Os04g37770, LOC_Os01g37750, LOC_Os02g57170, LOC_Os02g16809, LOC_Os03g46610, LOC_Os06g50330, LOC_Os05g40010, LOC_Os12g37510, LOC_Os03g03180, LOC_Os02g28810, LOC_Os12g38720, LOC_Os03g43910, LOC_Os04g33060, LOC_Os04g26870,
LOC_Os06g05630, LOC_Os03g16670, LOC_Os09g26730, LOC_Os06g36490, LOC_Os10g37190, LOC_Os01g41710, LOC_Os10g28360, LOC_Os05g06270, LOC_Os04g37710, LOC_Os02g45660, LOC_Os12g05650, LOC_Os01g25610, LOC_Os10g42840, LOC_Os01g06470, LOC_Os11g06934, LOC_Os09g29930, LOC_Os04g34240, LOC_Os10g39680, LOC_Os02g02520, LOC_Os05g28740, LOC_Os02g41630, LOC_Os04g58580, LOC_Os06g50000, LOC_Os08g03579, LOC_Os02g04160,
LOC_Os09g07900, LOC_Os01g54370, LOC_Os03g15050, LOC_Os02g51710, LOC_Os07g12510, LOC_Os09g23280, LOC_Os01g24710, LOC_Os03g10640, LOC_Os05g38830, LOC_Os05g10210, LOC_Os11g13820, LOC_Os08g38900, LOC_Os11g05290, LOC_Os06g09240, LOC_Os06g50370, LOC_Os01g40690, LOC_Os08g36630, LOC_Os01g09560, LOC_Os11g06770, LOC_Os09g25090, LOC_Os10g05990, LOC_Os08g08040, LOC_Os10g34930, LOC_Os01g42870, LOC_Os02g54470,
LOC_Os04g44910, LOC_Os06g06030, LOC_Os12g37960, LOC_Os08g13430, LOC_Os05g41110, LOC_Os02g47570, LOC_Os04g57370, LOC_Os03g22890, LOC_Os06g48600, LOC_Os01g44210, LOC_Os01g40310, LOC_Os05g11010, LOC_Os01g62080, LOC_Os03g54920, LOC_Os01g22990, LOC_Os05g38720, LOC_Os02g05840, LOC_Os05g04550, LOC_Os06g43550, LOC_Os02g43280, LOC_Os10g01044, LOC_Os08g01290, LOC_Os07g31540, LOC_Os06g39875, LOC_Os03g58170,
LOC_Os05g46480, LOC_Os09g10274, LOC_Os05g13810, LOC_Os05g38370, LOC_Os01g23610, LOC_Os09g12570, LOC_Os01g03130, LOC_Os09g38560, LOC_Os08g42920, LOC_Os03g25960, LOC_Os04g45910, LOC_Os04g28100, LOC_Os09g11450, LOC_Os12g05770, LOC_Os01g22510, LOC_Os08g43230, LOC_Os06g48230, LOC_Os05g33360, LOC_Os03g18070, LOC_Os03g18454, LOC_Os01g02200, LOC_Os01g22490, LOC_Os01g60410, LOC_Os03g25790, LOC_Os09g38060,
LOC_Os01g57110, LOC_Os12g38010, LOC_Os04g33110, LOC_Os02g25060, LOC_Os07g38300, LOC_Os08g25734, LOC_Os03g11440, LOC_Os10g07450, LOC_Os05g34150, LOC_Os01g42380, LOC_Os05g23620, LOC_Os11g47580, LOC_Os01g71740, LOC_Os02g51414, LOC_Os04g49954, LOC_Os09g32240, LOC_Os12g09570, LOC_Os01g04800, LOC_Os03g64219, LOC_Os02g50200, LOC_Os08g04470, LOC_Os04g55410, LOC_Os02g39360, LOC_Os01g69950, LOC_Os06g30640,
LOC_Os10g30850, LOC_Os03g46340, LOC_Os10g14180, LOC_Os08g10290, LOC_Os05g40420, LOC_Os02g33550, LOC_Os01g18070, LOC_Os03g05740, LOC_Os05g44600, LOC_Os04g54630, LOC_Os03g43650, LOC_Os11g38800, LOC_Os02g39850, LOC_Os03g15910, LOC_Os03g50340, LOC_Os06g36560, LOC_Os05g39250, LOC_Os01g05900, LOC_Os01g10020, LOC_Os04g32950, LOC_Os08g44280, LOC_Os08g32080, LOC_Os12g06620, LOC_Os08g39300, LOC_Os11g35710,
LOC_Os08g32980, LOC_Os08g18044, LOC_Os02g52250, LOC_Os12g36860, LOC_Os11g24610, LOC_Os06g25010, LOC_Os02g51470, LOC_Os03g58204, LOC_Os03g32580, LOC_Os02g03110, LOC_Os02g49332, LOC_Os03g51520, LOC_Os09g26400, LOC_Os04g31110, LOC_Os02g07890, LOC_Os05g01444, LOC_Os02g10390, LOC_Os08g06360, LOC_Os08g01390, LOC_Os11g44940, LOC_Os02g37330, LOC_Os07g47990, LOC_Os05g31620, LOC_Os03g60100, LOC_Os01g13660,
LOC_Os08g36140, LOC_Os01g04360, LOC_Os01g57960, LOC_Os08g37370, LOC_Os02g12350, LOC_Os08g40500, LOC_Os09g10780, LOC_Os06g04210, LOC_Os08g30790, LOC_Os03g12200, LOC_Os12g37410, LOC_Os05g04170, LOC_Os02g57420, LOC_Os09g37510, LOC_Os06g47590, LOC_Os04g58240, LOC_Os06g22394, LOC_Os06g51480, LOC_Os10g13914, LOC_Os10g11060, LOC_Os08g37130, LOC_Os02g37060, LOC_Os09g21370, LOC_Os09g34340, LOC_Os07g06830,
LOC_Os03g11840, LOC_Os03g03890, LOC_Os03g17170, LOC_Os01g70770, LOC_Os03g48180, LOC_Os09g02700, LOC_Os01g11240, LOC_Os11g25780, LOC_Os09g33950, LOC_Os09g21210, LOC_Os12g08850, LOC_Os04g37490, LOC_Os07g07410, LOC_Os03g52340, LOC_Os04g23580, LOC_Os05g01950, LOC_Os04g39150, LOC_Os12g37060, LOC_Os02g07690, LOC_Os05g02770, LOC_Os02g35770, LOC_Os03g05160, LOC_Os03g20949, LOC_Os01g48444, LOC_Os05g33210,
LOC_Os02g43820, LOC_Os06g09290, LOC_Os04g38330, LOC_Os12g10720, LOC_Os08g04350, LOC_Os07g19210, LOC_Os03g21490, LOC_Os02g08130, LOC_Os02g56270, LOC_Os04g16866, LOC_Os05g16660, LOC_Os05g05830, LOC_Os03g20860, LOC_Os11g03380, LOC_Os03g26820, LOC_Os02g04450, LOC_Os01g03144, LOC_Os03g13760, LOC_Os07g01910, LOC_Os05g46560, LOC_Os05g30510, LOC_Os12g32180, LOC_Os02g49980, LOC_Os03g47740, LOC_Os02g44980,
LOC_Os02g48900, LOC_Os01g07360, LOC_Os12g05830, LOC_Os08g39820, LOC_Os02g57190, LOC_Os05g33700, LOC_Os10g38140, LOC_Os05g08960, LOC_Os03g09900, LOC_Os03g12238, LOC_Os03g22420, LOC_Os01g33450, LOC_Os07g14280, LOC_Os03g45920, LOC_Os01g48360, LOC_Os08g32100, LOC_Os03g39010, LOC_Os04g51560, LOC_Os06g09550, LOC_Os03g04610, LOC_Os06g51150, LOC_Os10g38580, LOC_Os09g23620, LOC_Os02g50730, LOC_Os06g12560,
LOC_Os01g17150, LOC_Os03g04750, LOC_Os02g18820, LOC_Os03g04440, LOC_Os01g64090, LOC_Os09g27690, LOC_Os02g53160, LOC_Os10g37630, LOC_Os03g60090, LOC_Os09g35910, LOC_Os11g42989, LOC_Os02g02940, LOC_Os02g47810, LOC_Os01g32730, LOC_Os04g56350, LOC_Os09g09790, LOC_Os06g48960, LOC_Os01g68630, LOC_Os06g43660, LOC_Os02g21260, LOC_Os02g03070, LOC_Os03g20550, LOC_Os03g54900, LOC_Os12g24020, LOC_Os08g31410,
LOC_Os03g02874, LOC_Os09g12600, LOC_Os05g25640, LOC_Os11g40100, LOC_Os01g16140, LOC_Os03g11310, LOC_Os08g44400, LOC_Os04g01540, LOC_Os01g70960, LOC_Os03g14250, LOC_Os01g62660, LOC_Os01g07310, LOC_Os07g06710, LOC_Os01g50100, LOC_Os03g13170, LOC_Os09g33986, LOC_Os07g48630, LOC_Os09g39560, LOC_Os12g38051, LOC_Os10g05069, LOC_Os01g42480, LOC_Os10g41000, LOC_Os09g04790, LOC_Os06g01990, LOC_Os05g37130,
LOC_Os07g23640, LOC_Os05g27340, LOC_Os03g45960, LOC_Os09g20024, LOC_Os01g61060, LOC_Os10g28080, LOC_Os03g08450, LOC_Os06g20340, LOC_Os03g60920, LOC_Os06g50950, LOC_Os11g19130, LOC_Os03g02960, LOC_Os05g14240, LOC_Os07g07709, LOC_Os08g42400, LOC_Os08g42210, LOC_Os11g14544, LOC_Os06g01210, LOC_Os07g03230, LOC_Os04g35790, LOC_Os01g64630, LOC_Os01g58022, LOC_Os08g39370, LOC_Os08g32690, LOC_Os05g33290,
LOC_Os11g13850, LOC_Os11g12330, LOC_Os09g10010, LOC_Os12g42200, LOC_Os03g47960, LOC_Os01g33030, LOC_Os05g34500, LOC_Os12g21798, LOC_Os12g41110, LOC_Os02g29530, LOC_Os01g01302, LOC_Os12g10740, LOC_Os01g08380, LOC_Os04g40180, LOC_Os08g33420, LOC_Os07g40710, LOC_Os01g25560, LOC_Os03g55784, LOC_Os07g29450, LOC_Os04g52670, LOC_Os03g06220, LOC_Os10g21272, LOC_Os02g37030, LOC_Os04g20280, LOC_Os02g34250,
LOC_Os08g04310, LOC_Os12g35630, LOC_Os02g17470, LOC_Os01g72290, LOC_Os05g02640, LOC_Os06g43140, LOC_Os01g43550, LOC_Os06g05440, LOC_Os12g37710, LOC_Os11g01530, LOC_Os11g12040, LOC_Os07g37750, LOC_Os09g38740, LOC_Os02g10050, LOC_Os05g11560, LOC_Os07g22504, LOC_Os12g01260, LOC_Os08g32060, LOC_Os11g47710, LOC_Os04g46220, LOC_Os03g45730, LOC_Os06g06410, LOC_Os03g11570, LOC_Os08g32660, LOC_Os12g25710,
LOC_Os06g36160, LOC_Os04g28180, LOC_Os04g48840, LOC_Os03g11900, LOC_Os12g30030, LOC_Os01g16220, LOC_Os10g27190, LOC_Os02g35860, LOC_Os06g39880, LOC_Os06g39712, LOC_Os06g46410, LOC_Os11g43620, LOC_Os10g38489, LOC_Os08g37760, LOC_Os09g31040, LOC_Os01g56890, LOC_Os07g38540, LOC_Os05g07300, LOC_Os12g41400, LOC_Os02g37930, LOC_Os01g61230, LOC_Os07g05940, LOC_Os12g01430, LOC_Os02g58260, LOC_Os07g10970,
LOC_Os09g25720, LOC_Os03g05920, LOC_Os05g09020, LOC_Os10g06510, LOC_Os04g37880, LOC_Os03g03700, LOC_Os06g46900, LOC_Os07g09010, LOC_Os01g71860, LOC_Os06g01360, LOC_Os12g35670, LOC_Os10g17260, LOC_Os10g37570, LOC_Os07g12630, LOC_Os10g36660, LOC_Os06g45140, LOC_Os03g16150, LOC_Os02g47490, LOC_Os07g45060, LOC_Os02g03330, LOC_Os01g59990, LOC_Os11g38520, LOC_Os09g29310, LOC_Os08g06550, LOC_Os12g14080,
LOC_Os07g19190, LOC_Os01g60040, LOC_Os01g45750, LOC_Os12g40570, LOC_Os06g33880, LOC_Os04g47220, LOC_Os02g42290, LOC_Os07g46852, LOC_Os05g40890, LOC_Os05g46500, LOC_Os10g25230, LOC_Os09g38110, LOC_Os02g58640, LOC_Os01g13060, LOC_Os09g24200, LOC_Os03g19380, LOC_Os02g51370, LOC_Os10g39760, LOC_Os12g25494, LOC_Os10g28240, LOC_Os05g39860, LOC_Os08g06280, LOC_Os02g09240, LOC_Os03g05320, LOC_Os01g52130,
LOC_Os06g35650, LOC_Os10g39130, LOC_Os04g51460, LOC_Os06g05510, LOC_Os01g04020, LOC_Os08g10020, LOC_Os07g40940, LOC_Os10g36260, LOC_Os12g02080, LOC_Os04g47120, LOC_Os03g48540, LOC_Os02g38230, LOC_Os01g51870, LOC_Os01g56680, LOC_Os07g09140, LOC_Os05g49030, LOC_Os04g51130, LOC_Os02g06650, LOC_Os01g71090, LOC_Os06g48680, LOC_Os06g31210, LOC_Os04g40874, LOC_Os01g59500, LOC_Os12g08230, LOC_Os01g14440,
LOC_Os01g42430, LOC_Os12g41810, LOC_Os03g59310, LOC_Os09g20460, LOC_Os07g48244, LOC_Os08g35560, LOC_Os01g70860, LOC_Os01g13700, LOC_Os05g34070, LOC_Os03g46490, LOC_Os11g20790, LOC_Os01g70980, LOC_Os01g18850, LOC_Os03g10930, LOC_Os01g74520, LOC_Os01g72330, LOC_Os03g24580, LOC_Os12g31850, LOC_Os03g20090, LOC_Os06g11620, LOC_Os03g38590, LOC_Os04g49370, LOC_Os02g07040, LOC_Os09g15770, LOC_Os11g32650,
LOC_Os02g39160, LOC_Os01g37837, LOC_Os10g13850, LOC_Os09g30340, LOC_Os10g26620, LOC_Os07g37240, LOC_Os05g45660, LOC_Os04g45900, LOC_Os09g24320, LOC_Os06g19750, LOC_Os04g56400, LOC_Os04g16734, LOC_Os09g11460, LOC_Os04g42000, LOC_Os04g57390, LOC_Os07g11060, LOC_Os03g22950, LOC_Os09g28354, LOC_Os08g01380, LOC_Os05g03550, LOC_Os07g31370, LOC_Os05g41580, LOC_Os03g12030, LOC_Os09g10000, LOC_Os09g24980,
LOC_Os04g33870, LOC_Os09g33500, LOC_Os03g63450, LOC_Os05g13620, LOC_Os06g44210, LOC_Os05g04700, LOC_Os03g16140, LOC_Os08g43200, LOC_Os06g02540, LOC_Os01g58420, LOC_Os04g33440, LOC_Os07g49270, LOC_Os06g30370, LOC_Os01g06560, LOC_Os03g06250, LOC_Os08g41290, LOC_Os05g32220, LOC_Os09g15284, LOC_Os01g68770, LOC_Os02g46640, LOC_Os01g21120, LOC_Os07g14090, LOC_Os01g57720, LOC_Os02g44820, LOC_Os02g47800,
LOC_Os06g04220, LOC_Os03g49710, LOC_Os02g44770, LOC_Os01g16152, LOC_Os02g13060, LOC_Os07g26550, LOC_Os07g01600, LOC_Os01g50870, LOC_Os06g20320, LOC_Os08g41460, LOC_Os01g54540, LOC_Os02g43670, LOC_Os03g62620, LOC_Os02g26814, LOC_Os01g65370, LOC_Os07g37180, LOC_Os07g12730, LOC_Os01g60190, LOC_Os01g02940, LOC_Os02g15230, LOC_Os11g26190, LOC_Os02g05980, LOC_Os02g35900, LOC_Os04g50970, LOC_Os01g57770,
LOC_Os03g08010, LOC_Os04g14790, LOC_Os05g49420, LOC_Os05g50220, LOC_Os03g45619, LOC_Os12g44320, LOC_Os03g03020, LOC_Os01g08660, LOC_Os06g11210, LOC_Os06g44080, LOC_Os07g43060, LOC_Os07g37740, LOC_Os04g58900, LOC_Os10g31780, LOC_Os07g02880, LOC_Os12g43580, LOC_Os03g61950, LOC_Os06g50940, LOC_Os04g52540, LOC_Os07g46930, LOC_Os02g41470, LOC_Os05g39070, LOC_Os02g43720, LOC_Os03g13950, LOC_Os02g02510,
LOC_Os05g38520, LOC_Os10g33130, LOC_Os04g57860, LOC_Os03g10340, LOC_Os01g48770, LOC_Os05g31670, LOC_Os10g28050, LOC_Os08g36774, LOC_Os03g32470, LOC_Os03g37984, LOC_Os03g32314, LOC_Os01g67090, LOC_Os06g30710, LOC_Os08g10480, LOC_Os07g42260, LOC_Os03g17910, LOC_Os03g30790, LOC_Os01g57470, LOC_Os07g42450, LOC_Os08g26870, LOC_Os09g36120, LOC_Os10g41470, LOC_Os03g58580, LOC_Os12g36680, LOC_Os10g01610,
LOC_Os07g04840, LOC_Os03g40270, LOC_Os03g04470, LOC_Os12g10750, LOC_Os08g42390, LOC_Os07g38620, LOC_Os04g35240, LOC_Os02g42230, LOC_Os08g40610, LOC_Os05g08970, LOC_Os07g43950, LOC_Os04g38600, LOC_Os05g46200, LOC_Os07g44740, LOC_Os06g07200, LOC_Os03g12810, LOC_Os03g16910, LOC_Os08g01410, LOC_Os09g35670, LOC_Os05g39670, LOC_Os01g12800, LOC_Os06g48330, LOC_Os02g46260, LOC_Os03g11460, LOC_Os11g47600,
LOC_Os10g21130, LOC_Os07g01930, LOC_Os08g29520, LOC_Os01g71190, LOC_Os06g06770, LOC_Os03g52380, LOC_Os05g38170, LOC_Os11g43320, LOC_Os08g35190, LOC_Os01g03690, LOC_Os11g37080, LOC_Os04g31070, LOC_Os08g28230, LOC_Os12g40560, LOC_Os01g62880, LOC_Os03g26970, LOC_Os06g44270, LOC_Os03g49464, LOC_Os05g04210, LOC_Os03g55450, LOC_Os04g53490, LOC_Os01g34480, LOC_Os09g36800, LOC_Os02g51790, LOC_Os10g42710,
LOC_Os02g01360, LOC_Os06g37710, LOC_Os03g02080, LOC_Os09g27030, LOC_Os07g05880, LOC_Os07g05480, LOC_Os08g15050, LOC_Os01g58350, LOC_Os04g54870, LOC_Os01g20780, LOC_Os10g39820, LOC_Os09g31260, LOC_Os02g48720, LOC_Os05g06990, LOC_Os02g11760, LOC_Os03g51600, LOC_Os08g40270, LOC_Os03g08754, LOC_Os11g05380, LOC_Os03g32270, LOC_Os09g36600, LOC_Os01g18120, LOC_Os03g32220, LOC_Os01g15979, LOC_Os03g63480,
LOC_Os01g08450, LOC_Os04g40630, LOC_Os09g38020, LOC_Os02g42710, LOC_Os01g48760, LOC_Os07g46800, LOC_Os01g25065, LOC_Os02g52150, LOC_Os09g32650, LOC_Os04g52130, LOC_Os11g31890, LOC_Os02g04420, LOC_Os09g32520, LOC_Os11g18170, LOC_Os03g12720, LOC_Os07g32650, LOC_Os01g72430, LOC_Os03g52370, LOC_Os10g33930, LOC_Os03g62630, LOC_Os01g66010, LOC_Os03g21560, LOC_Os01g51030, LOC_Os07g28644, LOC_Os01g09640,
LOC_Os09g27450, LOC_Os03g53150, LOC_Os04g45610, LOC_Os03g59250, LOC_Os01g62290, LOC_Os02g28220, LOC_Os04g26910, LOC_Os03g01300, LOC_Os01g27940, LOC_Os02g47140, LOC_Os01g67950, LOC_Os01g10820, LOC_Os04g38410, LOC_Os12g08770, LOC_Os02g26794, LOC_Os04g39010, LOC_Os09g36300, LOC_Os08g34720, LOC_Os01g46932, LOC_Os04g47450, LOC_Os02g02290, LOC_Os05g05680, LOC_Os02g18410, LOC_Os05g01050, LOC_Os07g12390,
LOC_Os03g61240, LOC_Os03g18820, LOC_Os08g01740, LOC_Os07g26940, LOC_Os08g04130, LOC_Os07g12200, LOC_Os01g50900, LOC_Os07g02210, LOC_Os08g36910, LOC_Os04g42340, LOC_Os08g42580, LOC_Os05g35260, LOC_Os01g59130, LOC_Os07g25420, LOC_Os02g39390, LOC_Os11g10470, LOC_Os01g52730, LOC_Os09g38070, LOC_Os01g01080, LOC_Os01g56490, LOC_Os03g61280, LOC_Os11g48040, LOC_Os02g27220, LOC_Os08g44840, LOC_Os02g02840,
LOC_Os02g40080, LOC_Os02g47650, LOC_Os03g11100, LOC_Os06g11990, LOC_Os06g22690, LOC_Os01g49900, LOC_Os03g19650, LOC_Os04g44900, LOC_Os04g44600, LOC_Os01g40290, LOC_Os07g46510, LOC_Os05g48310, LOC_Os03g50040, LOC_Os10g32550, LOC_Os10g28610, LOC_Os02g39730, LOC_Os10g20600, LOC_Os01g61810, LOC_Os03g22340, LOC_Os07g46340, LOC_Os11g07670, LOC_Os01g56080, LOC_Os02g13640, LOC_Os02g34650, LOC_Os08g44210,
LOC_Os12g01744, LOC_Os03g03510, LOC_Os04g48270, LOC_Os06g47834, LOC_Os02g13650, LOC_Os06g39718, LOC_Os02g13530, LOC_Os10g08930, LOC_Os06g13880, LOC_Os05g49100, LOC_Os05g01030, LOC_Os03g38500, LOC_Os06g22870, LOC_Os04g35180, LOC_Os03g62640, LOC_Os02g07200, LOC_Os03g18030, LOC_Os12g12115, LOC_Os02g52880, LOC_Os04g12970, LOC_Os04g45290, LOC_Os01g39890, LOC_Os03g18510, LOC_Os05g04380, LOC_Os07g06590,
LOC_Os05g32310, LOC_Os05g03480, LOC_Os07g40460, LOC_Os09g29660, LOC_Os08g02340, LOC_Os04g57520, LOC_Os12g16720, LOC_Os05g01270, LOC_Os07g47640, LOC_Os05g02890, LOC_Os01g56470, LOC_Os02g57600, LOC_Os01g32080, LOC_Os12g37880, LOC_Os04g15690, LOC_Os02g38820, LOC_Os02g12794, LOC_Os03g18910, LOC_Os02g42374, LOC_Os01g41900, LOC_Os04g38870, LOC_Os12g17430, LOC_Os03g50560, LOC_Os01g14510, LOC_Os04g44530,
LOC_Os02g47760, LOC_Os03g12940, LOC_Os03g47280, LOC_Os05g27940, LOC_Os07g39720, LOC_Os04g37790, LOC_Os07g35140, LOC_Os02g01740, LOC_Os08g36320, LOC_Os01g61044, LOC_Os01g43080, LOC_Os02g07060, LOC_Os07g08960, LOC_Os01g07780, LOC_Os08g33540, LOC_Os07g08790, LOC_Os07g40640, LOC_Os12g04360, LOC_Os01g04930, LOC_Os12g42876, LOC_Os04g28520, LOC_Os02g42990, LOC_Os10g41940, LOC_Os02g02860, LOC_Os07g42250,
LOC_Os02g10500, LOC_Os03g22330, LOC_Os03g02390, LOC_Os05g48160, LOC_Os04g08310, LOC_Os07g06750, LOC_Os01g05670, LOC_Os01g05500, LOC_Os03g43760, LOC_Os06g40090, LOC_Os03g40100, LOC_Os04g45370, LOC_Os10g37110, LOC_Os01g52490, LOC_Os09g23650, LOC_Os01g47340, LOC_Os02g50940, LOC_Os03g61019, LOC_Os03g50960, LOC_Os03g16070, LOC_Os06g46930, LOC_Os03g13840, LOC_Os06g42000, LOC_Os10g39520, LOC_Os07g32880,
LOC_Os01g61890, LOC_Os12g10730, LOC_Os07g31300, LOC_Os01g07720, LOC_Os09g03090, LOC_Os07g30970, LOC_Os06g41770, LOC_Os02g50320, LOC_Os03g44450, LOC_Os02g57500, LOC_Os02g37690, LOC_Os02g53500, LOC_Os07g48020, LOC_Os04g36700, LOC_Os08g42440, LOC_Os03g58050, LOC_Os09g23570, LOC_Os06g43900, LOC_Os03g57640, LOC_Os08g42110, LOC_Os02g10310, LOC_Os06g45090, LOC_Os03g03200, LOC_Os03g55850, LOC_Os01g55340,
LOC_Os02g03020, LOC_Os11g38959, LOC_Os01g11340, LOC_Os02g56990, LOC_Os05g31000, LOC_Os07g09800, LOC_Os01g37810, LOC_Os07g08410, LOC_Os06g30750, LOC_Os07g44650, LOC_Os07g35290, LOC_Os11g02290, LOC_Os04g40910, LOC_Os02g05330, LOC_Os12g43600, LOC_Os06g34120, LOC_Os11g17540, LOC_Os05g50180, LOC_Os01g51220, LOC_Os01g44120, LOC_Os01g03340, LOC_Os07g46460, LOC_Os08g33810, LOC_Os04g56300, LOC_Os08g13920,
LOC_Os05g27780, LOC_Os04g44560, LOC_Os06g03690, LOC_Os05g01510, LOC_Os04g45480, LOC_Os02g06170, LOC_Os05g38880, LOC_Os02g31874, LOC_Os06g44620, LOC_Os01g32460, LOC_Os02g05244, LOC_Os06g02220, LOC_Os01g46710, LOC_Os01g64280, LOC_Os03g18810, LOC_Os04g57930, LOC_Os05g09400, LOC_Os08g31510, LOC_Os07g49114, LOC_Os08g27840, LOC_Os02g36530, LOC_Os01g54960, LOC_Os12g27930, LOC_Os01g34700, LOC_Os12g33120,
LOC_Os06g48200, LOC_Os04g39540, LOC_Os08g01770, LOC_Os07g48770, LOC_Os06g08280, LOC_Os01g14790, LOC_Os05g49320, LOC_Os11g40410, LOC_Os05g05600, LOC_Os01g08970, LOC_Os12g08760, LOC_Os08g21660, LOC_Os04g54830, LOC_Os03g07130, LOC_Os06g50650, LOC_Os01g49890, LOC_Os02g42550, LOC_Os07g39470, LOC_Os09g39650, LOC_Os07g19060, LOC_Os05g45220, LOC_Os03g45830, LOC_Os12g29400, LOC_Os05g02760, LOC_Os06g50030,
LOC_Os03g10320, LOC_Os08g39960, LOC_Os07g01950, LOC_Os01g72900, LOC_Os03g24380, LOC_Os06g45350, LOC_Os03g52450, LOC_Os04g49680, LOC_Os08g36170, LOC_Os02g06570, LOC_Os01g72970, LOC_Os01g04350, LOC_Os08g01670, LOC_Os04g52504, LOC_Os07g22494, LOC_Os11g29240, LOC_Os03g63140, LOC_Os12g32280, LOC_Os04g48130, LOC_Os03g62090, LOC_Os08g04230, LOC_Os06g13870, LOC_Os03g64260, LOC_Os09g38130, LOC_Os07g20410,
LOC_Os03g13200, LOC_Os10g42620, LOC_Os12g02300, LOC_Os11g47520, LOC_Os08g03640, LOC_Os03g17070, LOC_Os08g43620, LOC_Os03g48626, LOC_Os03g60370, LOC_Os06g40720, LOC_Os01g04280, LOC_Os06g40650, LOC_Os03g04370, LOC_Os05g41610, LOC_Os03g51640, LOC_Os01g09510, LOC_Os04g01590, LOC_Os02g50130, LOC_Os03g45710, LOC_Os11g30484, LOC_Os12g38760, LOC_Os01g64730, LOC_Os03g03640, LOC_Os09g09690, LOC_Os05g33040,
LOC_Os08g15322, LOC_Os10g36950, LOC_Os01g55830, LOC_Os05g08830, LOC_Os04g31010, LOC_Os07g01990, LOC_Os01g46926, LOC_Os02g31867, LOC_Os03g04960, LOC_Os12g23280, LOC_Os03g53670, LOC_Os08g23110, LOC_Os01g03390, LOC_Os09g32680, LOC_Os01g47350, LOC_Os04g32480, LOC_Os02g10810, LOC_Os03g12510, LOC_Os03g49485, LOC_Os09g22505, LOC_Os02g33450, LOC_Os09g35030, LOC_Os02g40784, LOC_Os11g37210, LOC_Os02g49780,
LOC_Os04g58090, LOC_Os03g44740, LOC_Os07g32710, LOC_Os02g38440, LOC_Os01g03980, LOC_Os03g16120, LOC_Os12g03740, LOC_Os01g27020, LOC_Os06g04790, LOC_Os09g38910, LOC_Os08g33940, LOC_Os04g53210, LOC_Os09g39430, LOC_Os03g59210, LOC_Os09g25590, LOC_Os10g22750, LOC_Os01g16190, LOC_Os04g51160, LOC_Os03g08440, LOC_Os07g31490, LOC_Os03g08020, LOC_Os01g39330, LOC_Os01g39770, LOC_Os08g27010, LOC_Os02g49230,
LOC_Os01g70020, LOC_Os06g50390, LOC_Os06g05650, LOC_Os07g34280, LOC_Os10g22330, LOC_Os12g38490, LOC_Os08g42420, LOC_Os10g25830, LOC_Os01g61500, LOC_Os01g13770, LOC_Os02g56750, LOC_Os02g52210, LOC_Os07g11110, LOC_Os03g13860, LOC_Os02g55060, LOC_Os06g36700, LOC_Os02g43194, LOC_Os01g56330, LOC_Os02g33070, LOC_Os02g30630, LOC_Os01g47490, LOC_Os05g05780, LOC_Os12g10784, LOC_Os02g14059, LOC_Os03g51950,
LOC_Os08g43470, LOC_Os04g56110, LOC_Os01g59160, LOC_Os11g37900, LOC_Os01g42470, LOC_Os03g18420, LOC_Os02g39870, LOC_Os03g19310, LOC_Os04g46610, LOC_Os09g36950, LOC_Os06g20820, LOC_Os06g48040, LOC_Os08g02330, LOC_Os10g30080, LOC_Os07g35370, LOC_Os06g07830, LOC_Os01g36080, LOC_Os03g10050, LOC_Os01g50460, LOC_Os05g46720, LOC_Os12g13550, LOC_Os08g15296, LOC_Os11g26790, LOC_Os07g49280, LOC_Os12g38290,
LOC_Os04g50110, LOC_Os05g05280, LOC_Os12g17910, LOC_Os12g42060, LOC_Os07g41370, LOC_Os12g40115, LOC_Os05g04490, LOC_Os04g56590, LOC_Os06g38430, LOC_Os01g39010, LOC_Os12g34054, LOC_Os02g17850, LOC_Os07g13800, LOC_Os10g40824, LOC_Os11g23080, LOC_Os02g38060, LOC_Os11g41990, LOC_Os01g48200, LOC_Os01g47680, LOC_Os01g50200, LOC_Os02g03700, LOC_Os05g26990, LOC_Os03g07960, LOC_Os11g11490, LOC_Os03g60400,
LOC_Os01g12460, LOC_Os05g48320, LOC_Os05g48422, LOC_Os10g31320, LOC_Os01g14690, LOC_Os12g02310, LOC_Os03g11480, LOC_Os03g18150, LOC_Os07g38170, LOC_Os03g29184, LOC_Os01g62790, LOC_Os03g62600, LOC_Os12g42230, LOC_Os03g56241, LOC_Os05g07940, LOC_Os06g09830, LOC_Os03g57220, LOC_Os01g21450, LOC_Os12g13400, LOC_Os09g37000, LOC_Os09g17146, LOC_Os12g36880, LOC_Os04g33810, LOC_Os07g46370, LOC_Os05g03040,
LOC_Os05g50910, LOC_Os03g19250, LOC_Os05g51630, LOC_Os01g58024, LOC_Os02g07010, LOC_Os03g13460, LOC_Os07g42520, LOC_Os01g42770, LOC_Os06g38190, LOC_Os03g18130, LOC_Os01g50700, LOC_Os02g54160, LOC_Os02g51750, LOC_Os08g03370, LOC_Os11g04990, LOC_Os08g19610, LOC_Os02g52370, LOC_Os02g13380, LOC_Os07g10770, LOC_Os06g44450, LOC_Os09g20900, LOC_Os03g60260, LOC_Os07g39220, LOC_Os02g11050, LOC_Os06g09679,
LOC_Os03g32170, LOC_Os04g44870, LOC_Os02g50570, LOC_Os01g54600, LOC_Os12g24080, LOC_Os12g03060, LOC_Os07g30220, LOC_Os09g25850, LOC_Os01g58870, LOC_Os05g49370, LOC_Os10g33970, LOC_Os01g56930, LOC_Os12g32250, LOC_Os07g37830, LOC_Os03g55320, LOC_Os02g07709, LOC_Os07g06460, LOC_Os11g05410, LOC_Os03g10190, LOC_Os04g57160, LOC_Os05g27730, LOC_Os06g11650, LOC_Os06g06230, LOC_Os07g24190, LOC_Os12g43670,
LOC_Os12g43630, LOC_Os01g21440, LOC_Os02g48770, LOC_Os10g28200, LOC_Os10g32970, LOC_Os01g57840, LOC_Os08g29669, LOC_Os01g46290, LOC_Os06g18000, LOC_Os11g39130, LOC_Os04g23820, LOC_Os01g12190, LOC_Os12g32230, LOC_Os06g50870, LOC_Os04g34140, LOC_Os08g30770, LOC_Os03g55350, LOC_Os08g43550, LOC_Os04g58880, LOC_Os09g21689, LOC_Os01g67860, LOC_Os12g39090, LOC_Os04g44590, LOC_Os07g07490, LOC_Os11g42550,
LOC_Os03g22800, LOC_Os04g47330, LOC_Os01g38580, LOC_Os10g35840, LOC_Os10g40590, LOC_Os07g44330, LOC_Os04g43200, LOC_Os12g01530, LOC_Os07g35380, LOC_Os05g06440, LOC_Os02g47970, LOC_Os07g09620, LOC_Os07g05580, LOC_Os05g45830, LOC_Os02g10300, LOC_Os01g05090, LOC_Os03g58470, LOC_Os01g65760, LOC_Os04g45090, LOC_Os01g73770, LOC_Os03g58960, LOC_Os02g55370, LOC_Os12g32580, LOC_Os02g09960, LOC_Os10g37240,
LOC_Os04g16830, LOC_Os09g33780, LOC_Os03g47550, LOC_Os09g28910, LOC_Os12g24490, LOC_Os03g38790, LOC_Os11g47570, LOC_Os02g47190, LOC_Os01g04050, LOC_Os04g38750, LOC_Os05g26954, LOC_Os03g12300, LOC_Os07g13834, LOC_Os09g19910, LOC_Os11g37970, LOC_Os02g45810, LOC_Os11g38260, LOC_Os05g09740, LOC_Os02g51030, LOC_Os04g46290, LOC_Os03g40180, LOC_Os03g27310, LOC_Os03g60560, LOC_Os10g40520, LOC_Os06g09450,
LOC_Os06g48770, LOC_Os10g37640, LOC_Os03g57580, LOC_Os11g14220, LOC_Os02g30180, LOC_Os01g67054, LOC_Os11g06750, LOC_Os03g24184, LOC_Os11g02369, LOC_Os01g15830, LOC_Os05g33820, LOC_Os06g15390, LOC_Os01g48960, LOC_Os06g10100, LOC_Os01g26120, LOC_Os09g19830, LOC_Os01g01295, LOC_Os03g53190, LOC_Os03g12820, LOC_Os02g14790, LOC_Os09g29380, LOC_Os01g09320, LOC_Os11g08300, LOC_Os12g18640, LOC_Os02g35950,
LOC_Os08g28860, LOC_Os01g72009, LOC_Os11g07580, LOC_Os11g06720, LOC_Os06g41590, LOC_Os06g05930, LOC_Os11g08210, LOC_Os12g17600, LOC_Os05g48800, LOC_Os02g55980, LOC_Os01g33020, LOC_Os03g58410, LOC_Os05g08554, LOC_Os11g03550, LOC_Os07g05620, LOC_Os06g21210, LOC_Os06g49320, LOC_Os05g37390, LOC_Os04g37480, LOC_Os09g35680, LOC_Os02g28980, LOC_Os06g22080, LOC_Os08g34140, LOC_Os02g38210, LOC_Os07g07340,
LOC_Os03g57340, LOC_Os07g47100, LOC_Os01g13080, LOC_Os02g07450, LOC_Os07g12530, LOC_Os07g46860, LOC_Os06g49780, LOC_Os11g06340, LOC_Os03g48830, LOC_Os04g57310, LOC_Os01g43370, LOC_Os09g37230, LOC_Os02g16620, LOC_Os07g39870, LOC_Os02g40260, LOC_Os01g60270, LOC_Os02g07840, LOC_Os09g31000, LOC_Os01g74152, LOC_Os04g57690, LOC_Os01g54100, LOC_Os12g14220, LOC_Os11g28470, LOC_Os01g45730, LOC_Os03g44820,
LOC_Os09g07350, LOC_Os10g10244, LOC_Os11g13570, LOC_Os05g08610, LOC_Os12g29670, LOC_Os04g47970, LOC_Os04g54810, LOC_Os10g23220, LOC_Os03g40670, LOC_Os01g40710, LOC_Os01g03730, LOC_Os08g02060, LOC_Os03g06580, LOC_Os04g49940, LOC_Os04g49530, LOC_Os02g20560, LOC_Os06g30910, LOC_Os02g17250, LOC_Os10g35000, LOC_Os03g45280, LOC_Os07g13590, LOC_Os05g48900, LOC_Os06g51060, LOC_Os01g32770, LOC_Os12g26880,
LOC_Os05g22970, LOC_Os08g43334, LOC_Os07g33660, LOC_Os01g59930, LOC_Os03g20290, LOC_Os01g54670, LOC_Os02g27030, LOC_Os01g36620, LOC_Os06g10890, LOC_Os01g67040, LOC_Os04g01280, LOC_Os02g09890, LOC_Os07g28820, LOC_Os01g56220, LOC_Os06g40490, LOC_Os01g07520, LOC_Os07g42950, LOC_Os02g03280, LOC_Os09g32976, LOC_Os11g13980, LOC_Os02g36710, LOC_Os10g05130, LOC_Os07g42370, LOC_Os03g22460, LOC_Os05g01300,
LOC_Os02g10640, LOC_Os10g26850, LOC_Os07g09340, LOC_Os10g27050, LOC_Os04g40730, LOC_Os04g33990, LOC_Os04g21600, LOC_Os08g25900, LOC_Os02g39830, LOC_Os03g03820, LOC_Os06g08670, LOC_Os05g30880, LOC_Os05g01310, LOC_Os04g57790, LOC_Os10g38940, LOC_Os08g34280, LOC_Os04g58730, LOC_Os03g13520, LOC_Os01g15010, LOC_Os05g48030, LOC_Os06g11170, LOC_Os02g17280, LOC_Os04g16764, LOC_Os03g15570, LOC_Os11g16280,
LOC_Os03g38260, LOC_Os02g52180, LOC_Os01g59910, LOC_Os05g50890, LOC_Os06g36090, LOC_Os01g10600, LOC_Os10g35710, LOC_Os03g30430, LOC_Os10g38110, LOC_Os03g18500, LOC_Os04g39270, LOC_Os03g02310, LOC_Os12g05540, LOC_Os04g37670, LOC_Os07g01920, LOC_Os06g44890, LOC_Os07g45090, LOC_Os03g60580, LOC_Os01g32780, LOC_Os08g36840, LOC_Os05g06320, LOC_Os01g09890, LOC_Os08g14440, LOC_Os03g24100, LOC_Os09g36270,
LOC_Os11g38870, LOC_Os04g30030, LOC_Os10g41260, LOC_Os03g60610, LOC_Os01g11480, LOC_Os02g41840, LOC_Os01g12870, LOC_Os07g44610, LOC_Os02g51850, LOC_Os07g45310, LOC_Os03g38950, LOC_Os02g38080, LOC_Os12g32284, LOC_Os06g42790, LOC_Os09g30506, LOC_Os03g10060, LOC_Os11g43900, LOC_Os01g02020, LOC_Os06g07030, LOC_Os01g33514, LOC_Os03g44710, LOC_Os10g30450, LOC_Os01g18800, LOC_Os01g16240, LOC_Os01g53079,
LOC_Os05g33850, LOC_Os05g11900, LOC_Os05g36190, LOC_Os09g38750, LOC_Os10g43050, LOC_Os01g62420, LOC_Os02g57180, LOC_Os04g51190, LOC_Os08g37050, LOC_Os03g10210, LOC_Os04g39600, LOC_Os07g01560, LOC_Os03g27260, LOC_Os06g42700, LOC_Os09g07320, LOC_Os11g28480, LOC_Os04g21320, LOC_Os04g20590, LOC_Os04g54310, LOC_Os01g58020, LOC_Os01g13470, LOC_Os06g04030, LOC_Os06g44034, LOC_Os09g28060, LOC_Os04g59040

Cell type: parenchyma cell, native plant cell
Plant Ontology: PO:0000074
